Transcription factor: FOXP4 (forkhead box P4)
Species: Homo sapiens
Database: ChEA3, Enrichr query co-occurrence library
Content: the 300 genes that most often appear with the factor in gene lists submitted for enrichment analysis

Co-occurring genes (297):
NCOA3, PXDN, HHAT, BHLHE40, HOOK2, NCOR2, LRIG1, FOXP1, ZMIZ1, ZFHX3, NFIC, CDKN1A, TNRC18, EGR1, ZFP36L1, KDM6B, CELSR1, NFIX, TLE3, AURKB, DDR2, JUN, JUNB, GSE1, MRTFA,
FANCA, PTP4A3, NOTCH1, RARA, FLNB, DNPEP, FOSL2, PLEC, TTYH3, HOOK1, BCL3, NAV2, SOCS3, CHD6, SOX9, NR2F2, SOX4, BCL9L, TCF7L2, FASN, ITM2C, CIC, AHDC1, SMIM29, SMAD7,
LTBP4, TRAF3, GADD45B, ARID1A, FOS, NFIA, ID3, PKN1, DUSP4, PIK3R1, SMAD3, DDIT4, DDR1, ID2, MYH9, ARID5B, IRS2, ZFPM1, NDRG1, SH3PXD2A, CTDSP2, FURIN, NELL2, NECTIN1, RNASE12,
MYC, CDK6, FSCN1, PTCH1, ACTN1, KLF6, HMGA1, VEGFA, AGRN, ZFP36, DLEC1, TNS3, CHD7, CASZ1, FBRSL1, NAV1, SULF2, FGFR1, AHNAK, SRC, COL5A1, LPAR1, JUND, ANK1, BCL6,
DAB2IP, SRCAP, MLF2, AUTS2, SLC1A5, THBS1, PRKCSH, RERE, IGF1R, ZFP36L2, POLR1G, DPYSL2, PDPK1, HSPG2, BCL11A, CCND2, PPARD, CMIP, SLC2A1, TINAGL1, NFIB, MTSS1, RUNX1, PMEPA1, INF2,
MEIS2, KLF4, COL1A1, MIDN, RXRA, BTG2, CHD3, MLLT6, KHSRP, CACNA1A, ST3GAL1, GATD3, PTPRF, CADM1, COL18A1, SSBP3, LONP1, ARID1B, GDF15, JARID2, C1D, DUSP5, FGFR2, IRF1, MYO10,
DUSP12, EPHB2, PHLDA1, TSC22D1, LAMA5, FOXK1, MEF2D, CXXC5, SDC4, HIPK2, TNS1, ABTB2, EFNB2, PLXNA2, PLXND1, SPRY4, PLPPR3, JUP, RREB1, LRP5, BACH2, CCND1, EPHA2, GPC1, DUSP6,
SPRED2, NTN1, AGAP1, PLPP3, PLXNA1, BCOR, PITRM1, ZYX, MELTF, PRR12, ZMIZ2, EPHA4, GLI2, AFF3, CHEK2, SYNPO, LMNA, NFKB2, IQSEC1, LMO4, NR4A1, PFKFB3, CUX1, TEAD1, SLC7A5,
EFNA2, NFAT5, TPM1, ZHX2, SOX13, CSF1, ADGRG1, COL4A2, PRDM1, POLR2A, ENC1, ECE1, CBX4, NUAK1, LASP1, TRIB1, NOTCH3, PIGU, TCF7L1, TENM4, BAHCC1, ETS2, PRNP, MARCKSL1, CKB,
FN1, ANKRD11, ZBTB7A, PRRC2A, RHBDF2, SEMA4B, LEF1, ABLIM1, FOXO1, FZD1, ATN1, NR5A1, ADAM19, FZD9, BCR, IER3, FAT1, PLXNB2, IGFBP5, SGK1, DOT1L, GRB10, RHOB, PGF, VCAN,
FRMD4A, MAML3, SIK1, MCF2L, BCAR1, ETS1, PHLDB1, CCDC88C, SLC29A1, MNT, PCDH1, PTPRS, HIVEP3, PHC2, ATXN1, BRD4, PIEZO1, NR2F1, DLGAP4, PREX1, CITED2, GAS7, NR4A2, CSRNP1, PIP5K1C,
RARG, TNK2, COLEC11, SATB1, ARL4C, CEBPB, ASAP1, SLC43A2, MECOM, HSPB1, GADD45G, KMT2B, ROBO1, BAIAP2, LTBP2, ZMYND8, SREBF1, PGAP3, CREB3L2, TGIF1, TRIM8, PDGFA
